# NOTCH1

Organism: Homo sapiens
Source: Harmonizome dataset Pathway Commons Protein-Protein Interactions
Set type: interacting protein
Association: protein-protein associations from low-throughput or high-throughput protein-protein interaction data
Measurement: association by data aggregation

notch 1. This gene encodes a member of the Notch family. Members of this Type 1 transmembrane protein family share structural characteristics including an extracellular domain consisting of multiple epidermal growth factor-like (EGF) repeats, and an intracellular domain consisting of multiple, different domain types. Notch family members play a role in a variety of developmental processes by controlling cell fate decisions. The Notch signaling network is an evolutionarily conserved intercellular signaling pathway which regulates interactions between physically adjacent cells. In Drosophilia, notch interaction with its cell-bound ligands (delta, serrate) establishes an intercellular signaling pathway that plays a key role in development. Homologues of the notch-ligands have also been identified in human, but precise interactions between these ligands and the human notch homologues remain to be determined. This protein is cleaved in the trans-Golgi network, and presented on the cell surface as a heterodimer. This protein functions as a receptor for membrane bound ligands, and may play multiple roles during development. [provided by RefSeq, Jul 2008] (NCBI Entrez Gene Database, 4851)

Genes (315):
ADAM10, ADAM17, AKT1, ALMS1, AMER1, AMOT, AMOTL1, AMOTL2, ANAPC1, ANAPC5, ANAPC7, APBA1, APBB1, APC, APH1A, APH1B, APP, ARHGEF2, ARIH1, ARIH2, ARMC8, ARRB1, ASCC3, ATP2A1, ATP2A2,
ATP2A3, AXIN1, B4GALT1, BAG2, BAG5, BCL11B, BLOC1S1, CACNA1A, CAMK4, CAND1, CARMIL2, CBL, CCDC77, CCDC85C, CCDC88C, CCN3, CCNC, CCP110, CCT3, CCT6A, CCT8, CCZ1B, CDC23, CDC27, CDK8,
CEP192, CEP295, CEP72, CEP85, CEP89, CGN, CHD4, CIRSR, CNOT1, CNTN1, CNTROB, CPAP, CPVL, CREBBP, CSPP1, CTNNB1, CYLD, DDX17, DHX15, DHX8, DLL1, DLL3, DLL4, DNM1, DTX1,
DTX2, ECPAS, EGFL7, EIF3F, EIF4ENIF1, ENTR1, EP300, EPN1, EPS15, ERC1, ERH, FBXW7, FOS, FRYL, FUBP3, FURIN, GATAD2B, GFI1B, GIGYF1, GPS1, GRIP1, GSK3B, HCFC1, HCLS1, HDAC1,
HDAC3, HIF1A, HLTF, HTATSF1, IFI16, IKZF1, IKZF2, IKZF3, ILK, IPO5, ITCH, JAG1, JAG2, JCAD, JUN, KAT2A, KAT2B, KAT5, KDM1A, KIAA1549, KIAA1671, KIF2A, KIF3A, KPNB1, LATS2,
LCK, LEF1, LFNG, LIMD1, LIMK2, LIN7C, LRBA, LRCH1, LZTS2, MAGI1, MAML1, MAML2, MAML3, MAMLD1, MAPK1, MAU2, MCM3, MCM5, MDM2, MDN1, MED23, MED25, MEF2C, MFAP2, MFAP5,
MFNG, MIA3, MIB1, MIB2, MIPOL1, MMS19, MOB1A, MPDZ, MPHOSPH9, NBEA, NCKAP1L, NCKAP5L, NCOR2, NCSTN, NEDD4L, NFKB1, NIN, NINL, NME7, NOTCH2, NOTCH3, NUMB, NUMBL, NUP160, OFD1,
PAK4, PALS1, PARD3, PARP1, PATJ, PBRM1, PCM1, PDS5A, PDZD11, PHF8, PHLDB2, PIK3CA, PIK3CG, PIN1, PKP4, PLEKHA1, PLEKHA5, PLEKHA7, PLEKHG1, POFUT1, POGLUT1, PPFIA1, PPFIBP1, PPP1R13B, PPP2CA,
PPP2CB, PPP2R1A, PPP2R2A, PPP6R1, PPP6R3, PRKAA1, PRKDC, PRPF19, PRPF6, PRPF8, PSEN1, PSEN2, PSENEN, PTBP1, PTBP3, PTPN13, PTPN14, RAB6A, RADIL, RANBP10, RANBP9, RASAL2, RB1, RBBP4, RBM10,
RBM15, RBP3, RBPJ, RBPJL, REL, RELA, RFC1, RFC4, RFNG, RFX1, RIF1, RING1, RMC1, RNF2, RNF40, ROCK1, RPS27A, RTRAF, RUNX1, RUNX3, SART1, SEC16A, SEL1L, SIPA1L1, SIPA1L2,
SIPA1L3, SLFN11, SLFN5, SMAD3, SMAD9, SMARCA4, SMARCA5, SMARCC1, SMARCC2, SMC1A, SMC3, SMCHD1, SNAI1, SNW1, SORBS1, SPICE1, SRRT, SSX2IP, ST3GAL3, ST3GAL4, ST3GAL6, STK38, STXBP4, TAB1, TANC2,
TBK1, TBKBP1, TBL1XR1, TCF12, TCHP, TJP1, TJP2, TMED2, TNPO1, TNRC6B, TOP2B, TP53BP2, TRAPPC10, TRAPPC9, TRIM27, TRIM28, TRIM32, TRIM37, UBB, UBC, USP11, USP15, USP54, USP7, VAV1,
VPS11, VPS39, WDR11, WDR12, WDR48, WDR6, WIZ, WWP1, WWTR1, XIAP, XPO5, XRCC6, YY1, ZBED4, ZBTB2

Link: http://www.ncbi.nlm.nih.gov/gene/4851
